Leukemic infiltration of skin
Homo sapiens, DisGeNET, all sources

UMLS: C0948976
Class: Neoplastic Process

Score below 0.1, mostly text-mined (6):
KMT2A, NCAM1, CD14, TNFRSF8, CREBBP, KAT6A
